Organism: Homo sapiens
Source: Harmonizome dataset GO Biological Process Annotations 2025
Set type: biological process
Association: gene-biological process associations from curated gene annotations
Measurement: association by literature curation

Genes (108):
CD96, FBLN5, ITGB2, TNN, NPNT, PIP5K1A, EMP2, ADAMTS13, LYVE1, WHAMM, ITGB8, L1CAM, ITGBL1, FGB, PARVG, ADAM15, CTTN, COL17A1, THBS3, PPFIA1, ITGA10, DEFB118, ACTN1, BCR, VCL,
ADAMTS9, SGCE, OTOA, RNASE1, ACTN3, THSD1, FGG, ITGAE, VTN, VCAM1, ITGA7, ARHGEF7, SRC, DDR1, ZYX, FERMT1, TIMM10B, TIAM1, ITGB3, ITGA8, ADAM9, ITGA6, ITGB6, ITGA5, ITGAD,
ITGAX, DLC1, FGA, ARHGAP6, TSC1, STRC, ITGB1BP1, CD34, CDH11, ACTN2, TAOK2, SORBS1, COL13A1, SIGLEC1, ITGAV, PTPRK, ITGA11, ITGA4, ITGA2, ITGB4, MKLN1, ITGB5, ITGAL, TESK2, CD63,
ECM2, HOXD3, FERMT2, MSLN, ITGB7, FN1, RHOD, EMILIN1, ITGAM, CCL21, TRIP6, NID2, FERMT3, ILK, VWA2, ITGA3, PPFIA2, HPSE, PKD1, ITGB1, ANGPTL3, THY1, ITGA1, COL3A1, ADAMTS12,
PEAK1, ITGA9, CD44, TMEM8B, MADCAM1, BCAM, ITGA2B, RCC2

Gene set: cell-matrix adhesion
The binding of a cell to the extracellular matrix via adhesion molecules. (Gene Ontology, GO_0007160)
Link: http://amigo.geneontology.org/amigo/term/GO:0007160
